Transcription factor: FOXO1 (forkhead box O1)
Species: Homo sapiens
Database: ChEA3, GTEx co-expression library
Content: the 300 genes whose expression follows the factor's most closely across GTEx samples

Co-expressed genes (300):
SLC7A6, FKBP5, FOXO3, ARID5B, KLF9, TBX15, PDK4, ZFAND5, SLC19A2, LPIN1, ZBTB16, ECPAS, RRN3, SLC7A2, ARRDC2, HECTD1, MKLN1, SESN1, CAPN7, IP6K3, NRIP1, DHX36, CLIP4, EGLN1, EGFLAM,
UACA, PIK3R1, ACACB, FOXJ3, DDX19A, KLF15, AASS, ZBTB8A, RAMP2-AS1, CHMP1B, HOXC-AS1, E2F6, TRIM63, NFIC, HOXC9, USP53, TMEM233, PCNT, PLEKHF1, NODAL, PRDX6, KLHL30, RRP15, WDR70, NEDD4,
NGDN, AFF1, AFAP1L1, EYA4, POLR3GL, ATOSA, TLE1, HIPK3, SMTNL2, NFE2L1, VIT, OPTN, LINC01996, EXOC8, CLTCL1, ZNF70, WHAMM, NAF1, MITF, CEBPZ, PPP3CC, TTC21B, CALCOCO2, RASA4, KPNA1,
TSC22D3, RYR1, ATOH8, FHIP2A, ABLIM2, UCP3, GEMIN5, SCN4A, PKDCC, MLIP, GHR, GCFC2, AMOTL1, SMAD4, UBE3A, TBC1D15, OSBPL11, SEC24B, GLUL, SNX13, PSMA7, RAD23A, INO80, YBX3, STAG1,
ZXDC, PFKFB3, TYW1, PPP6C, KANSL2, USO1, CNBP, EIF4EBP2, MKNK2, UTP11, SMYD4, BOD1, LAMA2, C1orf21, PHKA1, ITIH6, TRIM52-AS1, SNHG16, SETD7, FHL3, BCL2L13, RASA4B, KLHL41, RAB12, BRF2,
ABRAXAS1, UBR3, MOCS1, RAPSN, RPS6KB1, DMD, KLHL40, CUL4A, PLAA, CACNG1, MCPH1, USP24, PNRC1, ZNF507, ZNF593, CDYL, CMYA5, PHF20, USP39, POLR3E, EEPD1, WTAP, RSL1D1, ACVR2B-AS1, KIAA1217,
HYKK, ECHDC3, ZNF343, TGFBR3, CUL5, PCGF6, USP13, TANGO6, RIC1, MRLN, PSMC1, LIFR, MIOS, MT1X, NFATC3, PRKAR2A, OGFOD1, MAVS, SNORA31B, TSNAX, SIK2, DDX59, JPH1, TEAD1, RAP2C-AS1,
DNAJC5, CLIP1, LIX1L-AS1, CDC37L1, COPS2, SNORD116-12, MCM3AP, LAMC1-AS1, TMEM201, BEST3, SERPINF1, NAA50, ZBTB44, TAF12-DT, TATDN1, ROCK2, SAMHD1, PPTC7, PRXL2C, AKAP8, SIX2, RERE, CEP68, DENND6A, KLHL29,
DET1, IMMP2L, CYP4B1, EML2, ABCA6, SLC22A3, CBFB, NAA25, TTN, JSRP1, RBMS3, H6PD, MYBPC1, LINGO4, NUP133, PYGM, MYO18B, USP25, SLC29A2, RWDD4, CDKAL1, PSMD11, ABCA9, KCNJ11, USP38,
SYNC, GLRX, PRKAG3, PDE4D, OBSCN, NANOS1, DDI2, MED13, EBF2, WWP1, DHX38, CDV3, PPP1R1A, FAM53B, SMG1P5, CWF19L2, ZFX, STAC3, SLC66A1LP, CSDE1, GTF2IRD2B, TNS2, ZNF383, TMEM150A, STRN3,
RIF1, NEB, GALNT15, MAP3K13, TBX1, FZD4, WDPCP, UBE2Q2P1, ZHX2, SLC22A5, PSMD8, HELQ, CHRNB1, PIK3CA, CRNKL1, MYBPC2, PPM1B, RPGR, GTF2IRD1, ARNT, TTC33, GPN3, ABCC9, UBXN2A, PRRT3-AS1,
AIMP2, VEZF1, SCAF8, TNNI2, SOX13, OSBPL9, ZRANB1, ADSL, KDM7A, ZSCAN21, WDR81, RPUSD4, CKM, MEF2D, PITX3, IL6R, MYOZ1, FASTKD2, COQ8A, DEPTOR, TNNC2, SYPL2, SIX4, PDGFRL, ASB12
